Set: imaginal disc-derived wing hair organization (GO:0035317)
Species: Drosophila melanogaster
Database: FlyEnrichr library GO Biological Process 2018
Set type: genes annotated to a Gene Ontology biological process

Genes (44):
- app (approximated)
- Cdc42 (Cell division cycle 42)
- Cip4 (Cdc42-interacting protein 4)
- ck (crinkled)
- cmb (combover)
- cora (coracle)
- dco (discs overgrown)
- dgo (diego)
- ds (dachsous)
- dsh (dishevelled)
- f (forked)
- fj (four-jointed)
- flr (flare)
- fry (furry)
- ft (fat)
- fw (furrowed)
- fy (fuzzy)
- fz (frizzled)
- Galphao (G protein alpha subunit o)
- Gli (Gliotactin)
- in (inturned)
- LIMK1 (LIM domain kinase 1)
- Mbs (Myosin binding subunit)
- Mtl (Mig-2-like)
- mwh (multiple wing hairs)
- Nost (Nostrin)
- par-1 (par-1)
- Pgcl (Pepsinogen C-like)
- pk (prickle)
- qua (quail)
- Rbsn-5 (Rabenosyn-5)
- Rho1 (Rho1)
- Rok (Rho kinase)
- scrib (scribble)
- sha (shavenoid)
- SMC3 (Structural maintenance of chromosomes 3)
- sn (singed)
- spen (split ends)
- sqh (spaghetti squash)
- tow (target of wingless)
- trc (tricornered)
- tsr (twinstar)
- vri (vrille)
- zip (zipper)
